Organism: Homo sapiens
Source: Enrichr library Orphanet Augmented 2021
Set type: genes associated with a disease
Resource: http://www.orphadata.org/

Genes (103):
DCHS1 SH3PXD2A CACNG7 ZBTB18 LRRC4B AGPAT4 DKK3 PNMA8B AKT3 TCEAL2 PTN MAGEL2 APBB1 TCF4 SNPH TRIB2 ZNF521 CRMP1 VASH1 TCEAL7 SDK2 LZTS1 PURG AMPH ASTN1
KCNA2 SEMA5B ADGRB3 GABBR1 NAP1L3 ANK2 CLIP3 NUDT10 JPH4 ARMCX2 NUDT11 MAP6 ZNF853 NTM FHL1 ARL10 SFRP1 PTPRD PTPN5 MICU3 CNRIP1 CCND2 ASXL3 SH3RF3 FAT3
DLG4 C11orf87 LRCH2 TMEM35A TMEM132E TRO PLXNA4 SV2A GALNT8 NCAM1 SALL2 NISCH CORO2B STMN2 FYN SPARC DACT1 RUNX1T1 PIK3R2 THY1 KIAA0408 SEZ6L SAMD14 OPCML MAGED4
SYNDIG1 IQSEC3 GAL3ST3 SLC22A17 ADAM23 NRXN2 DOK5 CDO1 NEFL NACAD TMEM200C JAM3 CACNA1C AEBP1 CELF2 CADM3 PIANP PNMA8A ADCYAP1R1 TUB FEZ1 MAGED4B PCDH18 SYT11 ADD1
GAP43 NEFM FAM131B

Gene list: Megalencephaly-polymicrogyria-postaxial polydactyly-hydrocephalus syndrome ORPHA:83473
